Organism: Rattus norvegicus
Source: Alliance of Genome Resources disease annotations
Evidence codes: IEA electronic annotation

Associated genes (1):
- Il2ra (interleukin 2 receptor subunit alpha): implicated via orthology, IEA based on IL2RA (Hsa)

Disease: immunodeficiency 41
A combined immunodeficiency characterized by a defect in T cell regulation with proliferation of CD8+ T cells, impaired antibody specific responses, and elevated cytokines resulting in recurrent viral, fungal, and bacterial infections, lymphadenopathy, and variable autoimmune features that has material basis in homozygous or compound heterozygous mutation in the IL2RA gene on chromosome 10p15.1.
Identifier: DOID:0111968
Synonyms: CD25 Deficiency; deficiency of interleukin 2 receptor, alpha; IL2RA Deficiency; IMD41; immunodeficiency 41 with lymphoproliferation and autoimmunity; immunodeficiency due to CD25 deficiency
Parent terms: is a autosomal recessive disease; is a combined immunodeficiency
